umbilical artery endothelial cell
Homo sapiens, Harmonizome dataset TISSUES Text-mining Tissue Protein Expression Evidence Scores

Set type: tissue
Association: protein-tissue associations from automated text-mining of biomedical literature
Measurement: association by text-mining

Genes (27):
- SEPTIN2 (septin 2)
- SAMD4A (sterile alpha motif domain containing 4A)
- RASGRP2 (RAS guanyl releasing protein 2)
- SEPTIN5 (septin 5)
- NTN4 (netrin 4)
- POU2F1 (POU class 2 homeobox 1)
- UNC5B (unc-5 netrin receptor B)
- OLR1 (oxidized low density lipoprotein receptor 1)
- ACTG2 (actin gamma 2, smooth muscle)
- NOS3 (nitric oxide synthase 3)
- THBS1 (thrombospondin 1)
- HIF1A (hypoxia inducible factor 1 subunit alpha)
- GJA4 (gap junction protein alpha 4)
- NR3C2 (nuclear receptor subfamily 3 group C member 2)
- CYP2C8 (cytochrome P450 family 2 subfamily C member 8)
- ABCG1 (ATP binding cassette subfamily G member 1)
- CHRM3 (cholinergic receptor muscarinic 3)
- GPER1 (G protein-coupled estrogen receptor 1)
- ANG (angiogenin)
- P2RY2 (purinergic receptor P2Y2)
- CYP1B1 (cytochrome P450 family 1 subfamily B member 1)
- PTGS1 (prostaglandin-endoperoxide synthase 1)
- CYP1A2 (cytochrome P450 family 1 subfamily A member 2)
- FGF2 (fibroblast growth factor 2)
- FGFR1 (fibroblast growth factor receptor 1)
- DECR1 (2,4-dienoyl-CoA reductase 1)
- HSP90AA1 (heat shock protein 90 alpha family class A member 1)
